# Arginine iModulon

Organism: Escherichia coli K-12 MG1655
Source: iModulonDB, dataset precise1k
Method: independent component analysis of an RNA expression compendium
Expression variance explained: 0.76%

Member genes:
- carA (b0032): carbamoyl phosphate synthetase subunit alpha [Nucleotide transport and metabolism]
- carB (b0033): carbamoyl phosphate synthetase subunit beta [Nucleotide transport and metabolism]
- caiF (b0034): DNA-binding transcriptional activator CaiF [Transcription]
- xynR (b0272): CP4-6 prophage; DNA-binding transcriptional repressor XynR [Transcription]
- argF (b0273): CP4-6 prophage; ornithine carbamoyltransferase ArgF [Amino acid transport and metabolism]
- dtpD (b0709): dipeptide:H(+) symporter DtpD [Intracellular trafficking, secretion, and vesicular transport]
- artJ (b0860): L-arginine ABC transporter periplasmic binding protein [Amino acid transport and metabolism]
- artM (b0861): L-arginine ABC transporter membrane subunit ArtM [Inorganic ion transport and metabolism]
- artQ (b0862): L-arginine ABC transporter membrane subunit ArtQ [Inorganic ion transport and metabolism]
- artI (b0863): putative ABC transporter periplasmic binding protein ArtI [Amino acid transport and metabolism]
- artP (b0864): L-arginine ABC transporter ATP binding subunit [Inorganic ion transport and metabolism]
- hisP (b2306): lysine/arginine/ornithine ABC transporter/histidine ABC transporter, ATP binding subunit [Inorganic ion transport and metabolism]
- hisM (b2307): lysine/arginine/ornithine ABC transporter/histidine ABC transporter, membrane subunit HisM [Amino acid transport and metabolism]
- hisQ (b2308): lysine/arginine/ornithine ABC transporter/histidine ABC transporter, membrane subunit HisQ [Inorganic ion transport and metabolism]
- hisJ (b2309): histidine ABC transporter periplasmic binding protein [Amino acid transport and metabolism]
- argA (b2818): N-acetylglutamate synthase [Amino acid transport and metabolism]
- argG (b3172): argininosuccinate synthetase [Nucleotide transport and metabolism]
- argD (b3359): N-acetylornithine aminotransferase/N-succinyldiaminopimelate aminotransferase [Amino acid transport and metabolism]
- asnA (b3744): asparagine synthetase A [Nucleotide transport and metabolism]
- argE (b3957): acetylornithine deacetylase [Amino acid transport and metabolism]
- argC (b3958): N-acetylglutamylphosphate reductase [Amino acid transport and metabolism]
- argB (b3959): acetylglutamate kinase [Nucleotide transport and metabolism]
- argH (b3960): argininosuccinate lyase [Amino acid transport and metabolism]
- argI (b4254): ornithine carbamoyltransferase ArgI [Amino acid transport and metabolism]

Regulator: ArgR
Function: Arginine transport and biosynthesis
Category: Uncharacterized
Overlap with the known regulon: precision 83%, recall 54%
